microRNA set: female meiosis I (GO:0007144)
Species: Mus musculus
Database: miEAA, GO Annotations indirect mature

microRNAs (6):
- mmu-miR-136-5p
- mmu-miR-150-5p
- mmu-miR-301b-3p
- mmu-miR-3110-5p
- mmu-miR-5125
- mmu-miR-5127
